SLC49A4 (Homo sapiens): relations recorded in curated interaction databases

SLC49A4 interacts with BSCL2 (BioGRID) [PMID 33961781]; NPC1 (BioGRID) [PMID 33144569]; SLC22A4 (BioGRID) [PMID 33961781]; UPK1A (IntAct/BioGRID) [PMID 28514442].